Relations of Homo sapiens POGLUT2 in curated interaction databases, through Pathway Commons

POGLUT2 interacts with ARSA (BioGRID) [PMID 33961781]; ATG16L1 (BioGRID) [PMID 30196744]; B3GNT3 (BioGRID) [PMID 26186194, 33961781]; BMP1 (IntAct/BioGRID) [PMID 28514442, 33961781]; BRICD5 (BioGRID) [PMID 33961781]; C1QTNF9B (BioGRID) [PMID 33961781]; C1orf54 (BioGRID) [PMID 33961781]; CALCOCO2 (BioGRID) [PMID 33961781]; CALR3 (BioGRID) [PMID 34079125]; CALU (BioGRID) [PMID 34079125]; CBLN4 (BioGRID) [PMID 33961781]; CELA3A (BioGRID) [PMID 33961781]; CUL2 (IntAct/BioGRID) [PMID 21145461]; CUL3 (IntAct/BioGRID) [PMID 21145461]; DNAJB9 (BioGRID) [PMID 33961781]; DNASE1L1 (BioGRID) [PMID 33961781]; DPEP2 (BioGRID) [PMID 33961781]; EDN3 (BioGRID) [PMID 33961781]; EFNA2 (BioGRID) [PMID 33961781]; EGFR (BioGRID) [PMID 35384245]; ELSPBP1 (BioGRID) [PMID 33961781]; ENPP7 (BioGRID) [PMID 33961781]; FCN3 (BioGRID) [PMID 33961781]; GAA (BioGRID) [PMID 33961781]; GCNT2 (BioGRID) [PMID 33961781].
POGLUT2 interacts with GGH (BioGRID) [PMID 33961781]; GML (BioGRID) [PMID 33961781]; GOLGA4 (IntAct/BioGRID) [PMID 30021884]; GPIHBP1 (BioGRID) [PMID 33961781]; HNF4A (BIND) [PMID 14988562]; HSPA5 (BioGRID) [PMID 33961781]; IL5RA (BioGRID) [PMID 33961781]; ITGB8 (BioGRID) [PMID 33961781]; KLK15 (BioGRID) [PMID 33961781]; LCN6 (BioGRID) [PMID 33961781]; LOXL3 (IntAct/BioGRID) [PMID 28514442]; LRRC59 (BioGRID) [PMID 34079125]; LY6H (BioGRID) [PMID 33961781]; LY86 (BioGRID) [PMID 33961781]; LYPD4 (BioGRID) [PMID 33961781]; LYZL1 (BioGRID) [PMID 33961781]; LYZL6 (BioGRID) [PMID 33961781]; MAP3K11 (BioGRID) [PMID 36736316]; MFAP4 (BioGRID) [PMID 33961781]; MSTN (BioGRID) [PMID 33961781]; NAAA (BioGRID) [PMID 33961781]; P3H1 (BioGRID) [PMID 33961781]; PDGFRA (BioGRID) [PMID 33961781]; PDIA4 (BioGRID) [PMID 34079125]; PRG2 (BioGRID) [PMID 33961781].
POGLUT2 interacts with PRG3 (BioGRID) [PMID 33961781]; PTCH1 (BioGRID) [PMID 33961781]; SCGB2A2 (BioGRID) [PMID 33961781]; SEC61B (BioGRID) [PMID 34079125]; SLCO1A2 (BioGRID) [PMID 28514442, 33961781]; SPSB3 (BioGRID) [PMID 33961781]; SYNE3 (BioGRID) [PMID 34079125]; TAFAZZIN (IntAct/BioGRID) [PMID 26186194, 28514442, 33961781]; TGOLN2 (BioGRID) [PMID 35696571]; TMEM106A (BioGRID) [PMID 33961781]; TMEM106B (BioGRID) [PMID 33545068]; TMEM25 (BioGRID) [PMID 33961781]; TRAV20 (BioGRID) [PMID 33961781]; TRIM65 (BioGRID) [PMID 33961781]; TRIM67 (BioGRID) [PMID 36215168]; VAPA (BioGRID) [PMID 34079125].